muscle adaptation
Homo sapiens, Harmonizome dataset GO Biological Process Annotations 2015

A process in which muscle adapts, with consequent modifications to structural and/or functional phenotypes, in response to a stimulus. Stimuli include contractile activity, loading conditions, substrate supply, and environmental factors. These adaptive events occur in both muscle fibers and associated structures (motoneurons and capillaries), and they involve alterations in regulatory mechanisms, contractile properties and metabolic capacities. (Gene Ontology, GO_0043500)

Link: http://amigo.geneontology.org/amigo/term/GO:0043500
Set type: biological process

Genes (25):
- TRIM63 (tripartite motif containing 63)
- CACNA1S (calcium voltage-gated channel subunit alpha1 S)
- CFLAR (CASP8 and FADD like apoptosis regulator)
- MYOC (myocilin)
- KLF15 (KLF transcription factor 15)
- MEF2C (myocyte enhancer factor 2C)
- CAMTA2 (calmodulin binding transcription activator 2)
- CYBA (cytochrome b-245 alpha chain)
- HDAC4 (histone deacetylase 4)
- GATA4 (GATA binding protein 4)
- HEY2 (hes related family bHLH transcription factor with YRPW motif 2)
- TCAP (titin-cap)
- INPP5F (inositol polyphosphate-5-phosphatase F)
- TBCE (tubulin folding cofactor E)
- NOS3 (nitric oxide synthase 3)
- NPPA (natriuretic peptide A)
- IL15 (interleukin 15)
- KDM4A (lysine demethylase 4A)
- MSTN (myostatin)
- GATA6 (GATA binding protein 6)
- HMOX1 (heme oxygenase 1)
- MYOG (myogenin)
- RPS6KB1 (ribosomal protein S6 kinase B1)
- IL1B (interleukin 1 beta)
- GSN (gelsolin)
